Progressive non-fluent aphasia ORPHA:100070
Homo sapiens, Enrichr library Orphanet Augmented 2021

Set type: genes associated with a disease
Resource: http://www.orphadata.org/

Genes (108):
ADAM9, ALDH3A2, ANXA5, APLP2, ARFIP1, ARL8B, ASAH1, ATP6AP1, ATP6AP2, ATP6V1A, ATP6V1C1, ATP6V1D, ATP6V1E1, ATP6V1H, C5orf15, C9orf72, CCDC47, CD164, CD63, CDC50A, CHMP2B, CHMP3, CHMP5, CLTC, CREBL2,
CREG1, CTSB, CTSD, CYFIP1, DUSP3, EFR3A, ERLEC1, FCHO2, FUCA1, GDE1, GINM1, GM2A, GNS, GOLGA5, GPR107, GRN, GSN, HADHB, HEXB, IL13RA1, ITFG1, JKAMP, LACC1, LAMP2, LAPTM4A,
LIPA, LMBRD1, MAPT, NBR1, NPC2, NPTN, OS9, PDCD6IP, PLEKHB2, PNPLA8, PPP1CB, PSAP, PSEN1, PTTG1IP, RAB10, RAB14, RAB18, RAB1A, RAB2A, RAB5A, REEP3, REEP5, RNF13, SCARB2, SDCBP,
SEL1L, SEMA3C, SERINC1, SERINC3, SGPL1, SLC35F5, SLC39A9, SLC49A4, SMPDL3A, SNX6, SPPL2A, SQSTM1, STAM2, STX12, TAX1BP1, TM9SF2, TM9SF3, TMBIM6, TMED10, TMED7, TMEM106B, TMEM59, TMEM87A, TMEM9B, TREM2,
TSPAN3, TWF1, UBL3, UEVLD, VAMP3, VCP, VPS35, ZFYVE16
